Organism: Homo sapiens
Source: DGIdb

Targets (4):
- CYP3A7 (cytochrome P450 family 3 subfamily A member 7): inhibitor; ChEMBL
- CYP3A43 (cytochrome P450 family 3 subfamily A member 43): inhibitor; ChEMBL
- CYP3A4 (cytochrome P450 family 3 subfamily A member 4): inhibitor; ChEMBL
- CYP3A5 (cytochrome P450 family 3 subfamily A member 5): inhibitor; ChEMBL

Compound: COBICISTAT
